Organism: Rattus norvegicus
Source: Rat Genome Database disease ontology annotations
Evidence codes: ISO sequence orthology; ISS sequence or structural similarity

Genes annotated directly (1):
- Bbs7: ISO from CTD; ISO from OMIM; ISO from ClinVar PMID:12567324; 1 more

Disease: Bardet-Biedl syndrome 7
A Bardet-Biedl syndrome characterized by retinitis pigmentosa, postaxial polydactyly, impaired intellectual development, obesity, renal anomalies, and hypogenitalism that has material basis in homozygous mutation in the BBS7 gene on chromosome 4q27.
Identifier: DOID:0110129
Synonyms: BBS7; BBS7-RELATED CILIOPATHY; BBS7-related condition
Parent terms: is a Bardet-Biedl syndrome
